Organism: Rattus norvegicus
Source: Rat Genome Database Pathway Ontology annotations
Evidence codes: ISO sequence orthology

Genes annotated directly (3):
- Ar (androgen receptor): ISO PMID:18008377; ISO PMID:23759327
- Ncoa2 (nuclear receptor coactivator 2): ISO PMID:23759327
- Ncor2 (nuclear receptor co-repressor 2): ISO PMID:23759327

Pathway: altered androgen signaling pathway
An androgen signaling pathway that deviates from what its normal course should be. Altered androgen signaling, due to upregulation of the androgen receptor, has been implicated in prostate cancer.
Identifier: PW:0000784
Parent terms: is a androgen signaling pathway; is a altered transcription factor mediated signaling pathway; is a altered sex steroids signaling pathway; is a altered transcription pathway via transcription factor mediated signaling
